Organism: Mus musculus
Source: Enrichr library Mouse Gene Atlas
Set type: genes expressed above or below average in a tissue or tissue sample
Resource: http://biogps.org/downloads/

Genes (379):
Krit1, Mllt10, Zfp277, Dph5, Qtman, 8430437B07Rik, Oosp2, Ankrd52, Huwe1, Ccdc171, Tmod3, Robo3, Lins1, Tbc1d1, 5730408A14Rik, Tbc1d5, Vps13b, 2700099C18Rik, Msh3, Hes5, C130051F05Rik, Mboat7, Gns, Supt20, 9430087J23Rik,
Igkv1-117, D2Ertd127e, Pten, Htt, Rnmt, 9430099H24Rik, Ctso, Phip, 2810404I24Rik, LOC100503200, Dtx1, C920021L13Rik, AA408213, D230038C21, Ccdc34, AU015263, AA407331, Atmin, Pop1, Ceacam9, Supt7l, Rad23b, AI646383, Ccdc138, Smc6,
LOC100503470, Ublcp1, Itm2b, Cebpg, D430013B06RIK, Ptprj, 2700008E08Rik, Gatc, D11Ertd506e, Nono, Arpc5l, AW555355, Eif4g3, LOC432842, 4930480K23Rik, Elk4, 6330407A03Rik, Zfp398, 4732460I02Rik, 9130002K18Rik, Dhrs7b, Mysm1, Ccdc167, Recql, Arhgap17,
Zdhhc13, Gm4432, Inpp5f, LOC100504556, AA516738, Chd8, Gabpb2, Thumpd3, Oosp1, D7Ertd558e, Cblb, Etohd2, Zw10, Mecp2, Zfp52, Nudcd1, Camkmt, Nsf, Hspa4, BC024814, D630030B22Rik, Mirt1, Atf7ip, Scara5, Tbrg3,
Maco1, 4933436P19Rik, C79744, Ola1, Pip4k2b, AW011738, Las1l, 2810427A07Rik, Tyw2, Tas2r108, Kctd3, Gadd45gip1, Zdhhc17, D2Ertd48e, Igkv6-15, Pnpt1, Baz2b, 4833412K13Rik, Tbl1xr1, Ttf1, Dlg5, Ears2, Trim30b, D1Ertd704e, Invs,
5730480H06Rik, 5730552O08Rik, E030016H06Rik, A730041O05Rik, Cd1d1, Ap3s2, AI324046, 4933401J01Rik, AA407881, Phf14, 5730405O12Rik, Api5, Mycbp2, Vcpip1, Psmc2, Pik3r4, LOC553089, B230213L16Rik, Zcchc7, Baz1b, Ankzf1, 0610040F04Rik, 4930509H03Rik, Zfp91, Trmt13,
C80425, D1Ertd75e, Urm1, Ppm1a, 5730407I07Rik, Edaradd, Smu1, Kat14, A230048O21Rik, 5530402H23Rik, Ermp1, Sfi1, Tmem131l, 5830495A06Rik, GM10003, Tbl3, Rmnd1, Arfgef1, Ifna4, 4933402E15Rik, Ppcdc, Tut4, 5330417H12Rik, Dennd1b, Taf15,
Terb1, 8030448K23Rik, 5830400J07Rik, Ak4, Enpp3, C78148, Crtc1, 4833444G19Rik, D930050J11, Trmt1l, 1010001I08RIK, Rbm5, Igkv19-93, Trim12a, Myo1e, Fcrla, Fcrl1, AL023008, LOC100503654, Zfp133-ps, Letmd1, Vps33a, Ackr2, 4930426D05Rik, Ankrd17, 6820402A03Rik,
Mfhas1, 4933427D06Rik, Slc12a6, Prcp, Slc20a2, 9530004M16Rik, Ripor1, Gpr63, Acss1, Ccni, Ndufb2, Cyb561a3, Rbm15b, Fam167a, Igll1, Xist, Kmt5b, 2310050P20Rik, Pafah1b1, Rdh14, D6Ertd234e, Dcaf17, Crkl, Fchsd2, Krt17,
Sesn1, 2900011L18Rik, Ube2w, A230061C15Rik, Setdb1, Pus3, Fip1l1, 5730408K05Rik, Psmg3, Zbtb5, B3gat3, Ebf1, C030013D06Rik, BC004004, AA407107, 0610040B10Rik, LOC100504504, 2310029O18Rik, Gapvd1, 9130401L11Rik, Rcsd1, Tmem91, Mgrn1, Zdhhc6, LOC100504612,
Prkacb, Armc1, 4930456J16Rik, 2410021H03Rik, Rab3il1, AW121686, Slf1, Zfp606, D11Ertd326e, Cr2, Rps6kb1, Pkn1, Dusp16, Secisbp2, AA881470, Ylpm1, Yjefn3, AU022855, Dmtf1, Ptprjos1, Bpifb9b, Zfp786, Trim7, Jmjd1c, Spg7,
Cpsf6, LOC100503170, Zbed5-ps, Pogz, 5830474E16Rik, 2310066F23Rik, Srsf11, C030011I16Rik, D5Wsu152e, 4833420G17Rik, Upf2, A130004G11Rik, Eps15, Eipr1, Rmi1, Vmn2r26, 5730526G10Rik, A430105P17Rik, Ap3m2, Psen1, Gnl3l, Mecr, Xpr1, Gtpbp8, Foxp1,
9030622M22Rik, Dido1, Gm9779, Slc38a9, 9530097N15Rik, 8430401P03Rik, 4930453J04Rik, Pikfyve, D5Ertd121e, Akap10, Dram2, Smim20, Mplkip, Ep400, Cabin1, Zfp182, 5830468K08Rik, Actl6a, 5730488B01Rik, Itgb3bp, Scai, 5830456J23Rik, C77691, Ehd2, Vti1a,
Celf2, Ahdc1, Phxr4, Fam184b, Qrsl1, Specc1l, D230044B12Rik, 2810040C05Rik, Camk2d, GM3388, Syk, A730091E23Rik, Zc3h4, A230091C14Rik, Cpsf4l, Slc16a5, A930018O16Rik, Ccdc17, Pigbos1, 5430405H02Rik, D13Ertd787e, 2510017J16Rik, Cib1, Ybx1, Nsun4,
A830091E24, BC016495, AU015680, Emid1, A930005H10Rik, Igh-VJ558, 9430013L17Rik, AI662245, 8430406P12Rik, Zc3h15, Ubap2l, Nmd3, Rab14, Tmie, 9630023C09Rik, Ptgr2, 2610035D17Rik, Pak2, Tm2d1, Klhl14, Nab1, Hmbox1, LOC434348, Whrn, 2810403D21Rik,
Dnajc13, 2310079F09Rik, 1700063K16Rik

Gene list: B-cells marginal zone
